Organism: Drosophila melanogaster
Source: FlyEnrichr library GO Biological Process GeneRIF Predicted zscore
Set type: genes predicted for the term from their co-expression with genes already linked to it

Genes (53):
Actbeta, AGO1, AP-1gamma, aPKC, Atg1, bchs, CarT, Cds, CenG1A, CG3632, chn, Cow, Culd, DIP2, dlg1, drpr, EcR, Eph, Ephrin, ewg, Fbxl4, fwe, Galphaq, Hcs, inaE,
jvl, Kap3, Lar, Lgr1, Lrrk, ninaC, norpA, Oamb, par-1, Pcf11, Pkn, Plc21C, PlexA, PlexB, rdgB, rg, RhoGAPp190, rut, Sema1a, Shal, Sik2, stops, Ten-a, ths, Tnks,
wit, wnd, wrd

Gene list: female pigmentation (GO:0048095)
